Organism: Danio rerio
Source: Gene Ontology annotations
Aspect: biological process
Evidence codes: IBA biological aspect of ancestor

Genes annotated directly (1):
- msh3 (mutS homolog 3 (E. coli)): involved in, IBA

Further genes annotated to more specific terms (8):
sanbr, batf, prkdc, xrcc4, nhej1, rag2, rnf8, rnf168

GO term: somatic recombination of immunoglobulin gene segments
The process in which immunoglobulin genes are formed through recombination of the germline genetic elements, as known as immunoglobulin gene segments, within a single locus.
Identifier: GO:0016447
Synonyms: somatic recombination of antibody gene segments
Parent terms: is a somatic diversification of immune receptors via germline recombination within a single locus; is a somatic diversification of immunoglobulins
Child terms with annotated genes: somatic recombination of immunoglobulin genes involved in immune response (4); immunoglobulin V(D)J recombination (4)
